# hsa-miR-450b-5p

Organism: Homo sapiens
Source: Harmonizome dataset TargetScan Predicted Nonconserved microRNA Targets
Set type: microRNA
Association: target gene-microRNA associations predicted using nonconserved miRNA seed sequences
Measurement: association by computational motif search

Genes (556):
AADAT, DNAJA3, FAM174A, C1orf174, SESN3, POGLUT3, UCHL5, PABPC3, FAN1, MSTO1, PGRMC1, MRPL44, EBF1, PLSCR2, TRIM59, APBB2, INTS6L, NFE2L2, CDC42EP3, PCDHGA7, TIAM2, ZNF662, INTS13, OGN, PDSS1,
RNF217, PNRC1, GOLGA5, GDE1, MLLT6, SMIM9, RAD54B, THSD7B, CSAG3, TLL1, SLCO1A2, PTX3, ZNF10, NFKB1, ERI2, UBE2D3, OR9Q1, NUDCD2, IBTK, FILIP1, TPM3, LEPROTL1, PWWP3B, HMGB2, GOLPH3,
ORC5, RPLP0, EXOSC3, C1RL, NIP7, HNRNPL, TPP2, PIP5K1B, ACSS3, HSD11B1, TYR, GSTA2, KIDINS220, PDK2, C8orf34, DECR2, MTERF1, TNS4, SMCO3, OCRL, NSD3, LBR, SLC16A10, STK32A, LEPROT,
TRIM7, OTOGL, FMN2, KCNB1, SNX9, MS4A12, CRB1, MMUT, NFX1, RCBTB2, NTS, MIA3, ZNF813, YAF2, IFT70A, CCDC91, TCEAL1, LUM, EOGT, SUPT3H, ZNF474, HUS1B, CMTM8, CTH, SPART,
IKBKB, ZNF83, DFFA, ERRFI1, GOLT1B, VGLL4, DYM, MTTP, CENPK, PSMC2, FCRL2, SPOPL, GDA, EFCAB5, KRT26, TRPM3, GBA3, CLIC2, DGKH, PFDN1, SPRTN, CYTIP, ZNF112, GATA6, GSN,
AIRIM, ST13, NXT2, ACTR8, SPPL2A, NHLRC1, SLC30A9, TRIM21, MFAP5, JKAMP, NMUR1, PLK4, C1GALT1C1, PDCD6, PCSK6, HSDL1, PELO, OLFML2B, GPR174, FDXACB1, GALNT7, TPST2, CIRSR, LINC01465, RAB23,
PLCB4, CHRM2, TRDN, MSTN, GINS4, RNF113B, USO1, ADH1B, PABPC4, C18orf63, CCDC152, IPCEF1, LYPD6B, IFI44L, HCFC2, CFAP300, IL15, C15orf61, ENOX2, MCUR1, ABCC6, LSM14B, GPM6B, RAB33B, ESAM,
TMLHE, MYBPC1, EGF, NBAS, ZNF480, LORICRIN, SLU7, PPP6R1, GLE1, PAK5, ENTPD4, FASTKD5, CR1, PRDM16, RSRC1, C3orf38, RIMBP3B, RIMBP3C, SOX7, LRRC19, GGNBP2, MYL7, MBD2, BCL10, DDX24,
CPSF2, TMPRSS11E, NPHP1, RBM47, KRT20, UBIAD1, KRT15, HSD17B11, LTN1, PALMD, ZXDA, ZXDB, ARGFX, ENDOD1, HADHB, RIMBP3, RBM46, SETX, HS3ST1, CHCHD4, PKD2, BCCIP, ADAMTS3, ANKEF1, PDE4DIP,
HSPA2, EPHA3, CDC42, MSX2, NCBP2, MAP2, VAPA, CSTF2T, ASB8, LOC401052, CAST, FREM2, PI4K2B, COPS3, DERL1, GKAP1, CCDC15, CDC5L, MMADHC, RFPL4B, BBIP1, UGT2B17, ZNF367, OSGIN2, SLCO1C1,
GIMAP7, RIC3, GABRG1, KLHL5, ZNF230, PPWD1, CCDC179, NDUFAF5, THAP5, RFC3, UNC50, UQCRFS1, ART3, LSM7, PIGA, NEXMIF, P2RY1, ERP44, NIN, OTOA, C1orf141, PCDH7, SPICE1, NPHP3, PTPRB,
SAV1, CCDC170, ZNF555, MCF2L, LRP12, SEC16A, CNOT4, PKHD1, TMED5, SLC35F5, PABPC5, PRPF38B, ZNF621, NUP85, FAF1, IGSF1, ATP6V1G1, MRGPRX2, TSPAN17, SLC35A2, USP10, EZH2, CNTLN, FAM114A2, SMARCA5,
POLR2K, WDR72, TMEM267, CSTPP1, DEPDC4, DCAF13, IFI35, MATCAP2, SORCS1, MBTD1, ZNF365, CCNJ, DNAJC24, LDB3, ZNF808, HSPBAP1, OMD, PM20D2, TM6SF1, RBM27, FBXO48, CUL4B, ANKRD50, ABRAXAS1, SCARF1,
MAPK6, ZNF75D, SERINC5, MRPL11, MEGF10, HGD, CLDN16, PLEKHF1, DMP1, CENPN, CNOT1, RAB28, CAND1, TCEAL7, SLC5A12, NDUFB4, SETD6, SNX20, RAC2, FOXR2, AGA, GID8, TCF4, GABRA4, SLC1A7,
SLC28A3, CNKSR2, COG6, NKAIN2, EMX2, BECN1, CENPU, MKX, FAM111B, VMA12, DIPK1B, ZNF605, UBE2V2, DOCK5, CCNDBP1, TSLP, B3GNT2, CNTN6, MYF5, FRK, MMP13, STMN1, FAM3A, GOSR2, MSL3,
NSMCE3, PTPRC, PPM1E, DKK2, WTAP, PPP4R4, CLXN, STAG2, LIPG, DYDC2, RNLS, MAP4K5, CP, MTMR7, NBPF11, PRRG1, GASK1B, HAT1, ICE1, SNCA, YAP1, ZNF195, TFEC, HSPA12A, MIER1,
CTBS, XPNPEP1, MYH2, EXPH5, GJB7, IQCK, RBMY1J, NELL1, LRRC58, IFRD1, CAMSAP2, DAAM1, COQ7, RBMY1E, RBMY1F, RBMY1B, MARCHF9, CDK17, KMT5B, ADH5, DERL2, RBMY1A1, ECT2, SMAP1, KLHL14,
ARHGAP27, MZT1, SLC38A1, SLC36A4, RBMY1D, MITF, RYR2, HACD1, VCX3A, HSPB8, TAF1A, KPNA6, NBPF15, BLOC1S2, VCX3B, MSL2, ADAM9, USH2A, UGT2B4, C5AR1, SERPINA5, REST, NCS1, WNT16, KHDC4,
CLEC17A, RNASE3, TRMT1L, STIM2, USP47, ZNF277, PAX9, CES5A, IDI1, FSTL5, BKGD, SREK1, RTN4, DIP2A, PSG1, CFAP418, FUBP3, ZNF501, SLC6A4, VCX2, RSPO3, GABRA3, VCX, CLCN3, TMEM132C,
ANO3, RPGR, SF3B4, LZIC, GTPBP3, CBX3, SEZ6L, HNMT, PRKAR2B, LDB2, SLC4A7, CWC27, VWF, UBA6, CSGALNACT2, NEDD1, GDAP2, CLEC4D, OR2H1, ZNF816, IQCE, RNF222, ETV6, EGLN3, MICU3,
IRX2, RALGPS2, IKZF4, TCAIM, DHRS9, BDP1, NRXN1, PLXDC1, SKAP2, RBM12, ERMN, ABI3BP, RBM19, NKTR, ZNF491, GNAO1, GLUD2, ADGRF5, ZNF197, GABRA1, SUMO3, VAV2, COL19A1, GBP2, ZNF746,
STS, SRR, C5orf63, CCDC144A, SLC22A10, AFF2, SEC24C, IDH3A, FAM91A1, KIAA1328, NAV3, PPP1CC, BTNL9, TOR1AIP1, KLHL8, LETM2, BRD1, KCNK2, F2RL1, USP31, BAALC, ANO5, BBOX1, RASSF8, GK,
STEAP2, RNASE2, KIAA1210, DENND1B, KCNJ16, TRIP11

Link: http://www.targetscan.org/cgi-bin/targetscan/vert_70/targetscan.cgi?mirg=hsa-miR-450b-5p
